Organism: Homo sapiens
Source: miEAA, NPInter mature

microRNAs (1):
hsa-miR-106a-3p

microRNA set: CTD-2523D13.2
